Organism: Homo sapiens
Source: DGIdb

Targets (4):
- ACP1 (acid phosphatase 1): DTC
- CTDSP1 (CTD small phosphatase 1): DTC
- KDM4A (lysine demethylase 4A): DTC
- SUMO1 (small ubiquitin like modifier 1): DTC

Compound: CEFDINIR
